# Endometriosis

Organism: Homo sapiens
Source: miEAA, MNDR precursor

microRNAs (550):
hsa-let-7a-1, hsa-let-7a-2, hsa-let-7a-3, hsa-let-7b, hsa-let-7c, hsa-let-7d, hsa-let-7e, hsa-let-7f-1, hsa-let-7f-2, hsa-let-7g, hsa-let-7i, hsa-mir-1-1, hsa-mir-1-2, hsa-mir-100, hsa-mir-101-1, hsa-mir-101-2, hsa-mir-103a-1, hsa-mir-103a-2, hsa-mir-103b-1, hsa-mir-103b-2, hsa-mir-105-1, hsa-mir-105-2, hsa-mir-106a, hsa-mir-106b, hsa-mir-10a,
hsa-mir-10b, hsa-mir-1179, hsa-mir-1180, hsa-mir-1181, hsa-mir-1183, hsa-mir-1184-1, hsa-mir-1202, hsa-mir-1207, hsa-mir-122, hsa-mir-1224, hsa-mir-1227, hsa-mir-1228, hsa-mir-1229, hsa-mir-1231, hsa-mir-1233-1, hsa-mir-1233-2, hsa-mir-1234, hsa-mir-1236, hsa-mir-124-1, hsa-mir-124-2, hsa-mir-124-3, hsa-mir-1245a, hsa-mir-1245b, hsa-mir-1246, hsa-mir-1247,
hsa-mir-1249, hsa-mir-1256, hsa-mir-1258, hsa-mir-125a, hsa-mir-125b-1, hsa-mir-125b-2, hsa-mir-126, hsa-mir-1260a, hsa-mir-1266, hsa-mir-127, hsa-mir-1271, hsa-mir-1273c, hsa-mir-1275, hsa-mir-128-1, hsa-mir-128-2, hsa-mir-1285-1, hsa-mir-1285-2, hsa-mir-1286, hsa-mir-1287, hsa-mir-129-1, hsa-mir-129-2, hsa-mir-1290, hsa-mir-1293, hsa-mir-1296, hsa-mir-1297,
hsa-mir-1299, hsa-mir-1301, hsa-mir-1302-1, hsa-mir-1302-2, hsa-mir-1302-3, hsa-mir-1302-4, hsa-mir-1302-5, hsa-mir-1302-6, hsa-mir-1302-7, hsa-mir-1302-8, hsa-mir-1303, hsa-mir-1305, hsa-mir-130a, hsa-mir-130b, hsa-mir-132, hsa-mir-1322, hsa-mir-1323, hsa-mir-133a-1, hsa-mir-133a-2, hsa-mir-134, hsa-mir-135a-1, hsa-mir-135a-2, hsa-mir-135b, hsa-mir-136, hsa-mir-137,
hsa-mir-138-1, hsa-mir-138-2, hsa-mir-139, hsa-mir-140, hsa-mir-141, hsa-mir-142, hsa-mir-143, hsa-mir-144, hsa-mir-145, hsa-mir-1469, hsa-mir-146a, hsa-mir-146b, hsa-mir-1471, hsa-mir-147a, hsa-mir-147b, hsa-mir-148a, hsa-mir-148b, hsa-mir-149, hsa-mir-150, hsa-mir-151a, hsa-mir-151b, hsa-mir-152, hsa-mir-153-1, hsa-mir-153-2, hsa-mir-154,
hsa-mir-155, hsa-mir-15a, hsa-mir-15b, hsa-mir-16-1, hsa-mir-16-2, hsa-mir-17, hsa-mir-181a-1, hsa-mir-181a-2, hsa-mir-181b-1, hsa-mir-181b-2, hsa-mir-181c, hsa-mir-181d, hsa-mir-182, hsa-mir-1827, hsa-mir-183, hsa-mir-184, hsa-mir-185, hsa-mir-186, hsa-mir-187, hsa-mir-188, hsa-mir-18a, hsa-mir-18b, hsa-mir-1909, hsa-mir-190a, hsa-mir-190b,
hsa-mir-191, hsa-mir-1915, hsa-mir-192, hsa-mir-193a, hsa-mir-193b, hsa-mir-194-1, hsa-mir-194-2, hsa-mir-195, hsa-mir-196a-1, hsa-mir-196a-2, hsa-mir-196b, hsa-mir-197, hsa-mir-1972-1, hsa-mir-198, hsa-mir-199a-1, hsa-mir-199a-2, hsa-mir-199b, hsa-mir-19a, hsa-mir-19b-1, hsa-mir-19b-2, hsa-mir-200a, hsa-mir-200b, hsa-mir-200c, hsa-mir-202, hsa-mir-203a,
hsa-mir-204, hsa-mir-205, hsa-mir-208a, hsa-mir-208b, hsa-mir-20a, hsa-mir-20b, hsa-mir-21, hsa-mir-210, hsa-mir-211, hsa-mir-2110, hsa-mir-212, hsa-mir-214, hsa-mir-215, hsa-mir-216a, hsa-mir-216b, hsa-mir-217, hsa-mir-218-1, hsa-mir-218-2, hsa-mir-22, hsa-mir-221, hsa-mir-222, hsa-mir-223, hsa-mir-224, hsa-mir-2355, hsa-mir-23a,
hsa-mir-23b, hsa-mir-24-1, hsa-mir-24-2, hsa-mir-25, hsa-mir-26a-1, hsa-mir-26a-2, hsa-mir-26b, hsa-mir-27a, hsa-mir-27b, hsa-mir-28, hsa-mir-2861, hsa-mir-296, hsa-mir-297, hsa-mir-298, hsa-mir-299, hsa-mir-29a, hsa-mir-29b-1, hsa-mir-29b-2, hsa-mir-29c, hsa-mir-300, hsa-mir-301a, hsa-mir-301b, hsa-mir-302a, hsa-mir-302b, hsa-mir-302c,
hsa-mir-302d, hsa-mir-302e, hsa-mir-302f, hsa-mir-30a, hsa-mir-30b, hsa-mir-30c-1, hsa-mir-30c-2, hsa-mir-30d, hsa-mir-30e, hsa-mir-31, hsa-mir-3130-1, hsa-mir-3130-2, hsa-mir-3148, hsa-mir-3151, hsa-mir-3163, hsa-mir-3179-1, hsa-mir-3179-2, hsa-mir-3179-3, hsa-mir-3186, hsa-mir-3196, hsa-mir-32, hsa-mir-320a, hsa-mir-320b-1, hsa-mir-320b-2, hsa-mir-320c-1,
hsa-mir-320c-2, hsa-mir-320d-1, hsa-mir-320d-2, hsa-mir-320e, hsa-mir-323a, hsa-mir-323b, hsa-mir-324, hsa-mir-325, hsa-mir-326, hsa-mir-328, hsa-mir-329-1, hsa-mir-329-2, hsa-mir-330, hsa-mir-331, hsa-mir-335, hsa-mir-337, hsa-mir-338, hsa-mir-339, hsa-mir-33a, hsa-mir-33b, hsa-mir-340, hsa-mir-342, hsa-mir-345, hsa-mir-346, hsa-mir-34a,
hsa-mir-34b, hsa-mir-34c, hsa-mir-361, hsa-mir-362, hsa-mir-363, hsa-mir-365a, hsa-mir-365b, hsa-mir-367, hsa-mir-369, hsa-mir-370, hsa-mir-371a, hsa-mir-372, hsa-mir-373, hsa-mir-374a, hsa-mir-374b, hsa-mir-375, hsa-mir-376a-1, hsa-mir-376a-2, hsa-mir-376b, hsa-mir-376c, hsa-mir-377, hsa-mir-378a, hsa-mir-378b, hsa-mir-378c, hsa-mir-378d-1,
hsa-mir-378d-2, hsa-mir-378e, hsa-mir-378f, hsa-mir-378g, hsa-mir-378h, hsa-mir-378i, hsa-mir-379, hsa-mir-381, hsa-mir-382, hsa-mir-383, hsa-mir-384, hsa-mir-3940, hsa-mir-409, hsa-mir-410, hsa-mir-411, hsa-mir-421, hsa-mir-422a, hsa-mir-423, hsa-mir-424, hsa-mir-425, hsa-mir-4257, hsa-mir-429, hsa-mir-4306, hsa-mir-431, hsa-mir-432,
hsa-mir-433, hsa-mir-448, hsa-mir-449a, hsa-mir-449b, hsa-mir-449c, hsa-mir-450a-1, hsa-mir-450a-2, hsa-mir-450b, hsa-mir-451a, hsa-mir-451b, hsa-mir-452, hsa-mir-454, hsa-mir-455, hsa-mir-483, hsa-mir-484, hsa-mir-485, hsa-mir-486-1, hsa-mir-487a, hsa-mir-487b, hsa-mir-488, hsa-mir-489, hsa-mir-490, hsa-mir-491, hsa-mir-492, hsa-mir-493,
hsa-mir-494, hsa-mir-495, hsa-mir-497, hsa-mir-498, hsa-mir-499a, hsa-mir-499b, hsa-mir-500a, hsa-mir-500b, hsa-mir-501, hsa-mir-502, hsa-mir-503, hsa-mir-504, hsa-mir-505, hsa-mir-506, hsa-mir-507, hsa-mir-508, hsa-mir-509-1, hsa-mir-509-2, hsa-mir-509-3, hsa-mir-510, hsa-mir-511, hsa-mir-512-1, hsa-mir-512-2, hsa-mir-513a-1, hsa-mir-513a-2,
hsa-mir-513b, hsa-mir-513c, hsa-mir-514a-1, hsa-mir-514a-2, hsa-mir-514a-3, hsa-mir-515-1, hsa-mir-515-2, hsa-mir-516a-1, hsa-mir-516a-2, hsa-mir-516b-1, hsa-mir-516b-2, hsa-mir-517a, hsa-mir-517c, hsa-mir-518a-1, hsa-mir-518a-2, hsa-mir-518b, hsa-mir-518c, hsa-mir-518e, hsa-mir-518f, hsa-mir-519a-1, hsa-mir-519a-2, hsa-mir-519b, hsa-mir-519c, hsa-mir-519d, hsa-mir-519e,
hsa-mir-520a, hsa-mir-520b, hsa-mir-520c, hsa-mir-520d, hsa-mir-520e, hsa-mir-520f, hsa-mir-520g, hsa-mir-520h, hsa-mir-521-1, hsa-mir-521-2, hsa-mir-522, hsa-mir-523, hsa-mir-524, hsa-mir-525, hsa-mir-526a-1, hsa-mir-526a-2, hsa-mir-526b, hsa-mir-527, hsa-mir-532, hsa-mir-539, hsa-mir-542, hsa-mir-544a, hsa-mir-544b, hsa-mir-545, hsa-mir-548a-1,
hsa-mir-548a-2, hsa-mir-548a-3, hsa-mir-548b, hsa-mir-548c, hsa-mir-548d-1, hsa-mir-548d-2, hsa-mir-550a-1, hsa-mir-550a-2, hsa-mir-550a-3, hsa-mir-550b-1, hsa-mir-550b-2, hsa-mir-551a, hsa-mir-552, hsa-mir-556, hsa-mir-557, hsa-mir-561, hsa-mir-564, hsa-mir-567, hsa-mir-569, hsa-mir-570, hsa-mir-571, hsa-mir-572, hsa-mir-574, hsa-mir-575, hsa-mir-577,
hsa-mir-582, hsa-mir-583, hsa-mir-584, hsa-mir-589, hsa-mir-590, hsa-mir-591, hsa-mir-592, hsa-mir-593, hsa-mir-595, hsa-mir-596, hsa-mir-598, hsa-mir-599, hsa-mir-600, hsa-mir-601, hsa-mir-602, hsa-mir-603, hsa-mir-605, hsa-mir-608, hsa-mir-610, hsa-mir-611, hsa-mir-612, hsa-mir-614, hsa-mir-615, hsa-mir-616, hsa-mir-617,
hsa-mir-619, hsa-mir-621, hsa-mir-622, hsa-mir-624, hsa-mir-625, hsa-mir-627, hsa-mir-628, hsa-mir-629, hsa-mir-630, hsa-mir-632, hsa-mir-633, hsa-mir-635, hsa-mir-636, hsa-mir-637, hsa-mir-638, hsa-mir-640, hsa-mir-641, hsa-mir-642a, hsa-mir-642b, hsa-mir-646, hsa-mir-647, hsa-mir-648, hsa-mir-650, hsa-mir-652, hsa-mir-654,
hsa-mir-655, hsa-mir-657, hsa-mir-658, hsa-mir-659, hsa-mir-660, hsa-mir-661, hsa-mir-662, hsa-mir-663a, hsa-mir-663b, hsa-mir-664a, hsa-mir-668, hsa-mir-671, hsa-mir-675, hsa-mir-7-1, hsa-mir-7-2, hsa-mir-7-3, hsa-mir-708, hsa-mir-711, hsa-mir-718, hsa-mir-744, hsa-mir-758, hsa-mir-760, hsa-mir-765, hsa-mir-766, hsa-mir-767,
hsa-mir-769, hsa-mir-873, hsa-mir-874, hsa-mir-885, hsa-mir-9-1, hsa-mir-9-2, hsa-mir-9-3, hsa-mir-922, hsa-mir-92a-1, hsa-mir-92a-2, hsa-mir-92b, hsa-mir-93, hsa-mir-933, hsa-mir-935, hsa-mir-938, hsa-mir-941-1, hsa-mir-941-3, hsa-mir-941-4, hsa-mir-942, hsa-mir-944, hsa-mir-95, hsa-mir-96, hsa-mir-98, hsa-mir-99a, hsa-mir-99b
